Transcription factor: MCM5 (minichromosome maintenance complex component 5)
Species: Homo sapiens
Database: TFLink, small-scale evidence

Targets (1):
- STAT1 (signal transducer and activator of transcription 1): inferred by curator [TRRUST]; PMID 29087512, 11248027
